# nonsyndromic congenital nail disorder 1

Organism: Rattus norvegicus
Source: Rat Genome Database disease ontology annotations
Evidence codes: ISO sequence orthology

A nonsyndromic congenital nail disorder that is characterized by excessive longitudinal striations and numerous superficial pits on the nails, which have a distinctive rough, sand paper-like appearance.

Genes annotated directly (1):
- Fzd6 (frizzled class receptor 6): ISO from OMIM; ISO from ClinVar PMID:25741868

Identifier: DOID:0080079
Synonyms: claw-shaped nails; ISOLATED NAIL ANOMALY; isolated onychodystrophy totalis; NDNC10; nonsyndromic congenital nail disorder 10; twenty-nail dystrophy
Parent terms: is a autosomal dominant disease; is a nonsyndromic congenital nail disorder
